Disease: combined oxidative phosphorylation deficiency 59
Species: Homo sapiens
Database: Rat Genome Database disease ontology annotations
Description: A combined oxidative phosphorylation deficiency that has material basis in homozygous or compound heterozygous mutation in the MRPL39 gene on chromosome 21q21.3.
Identifier: DOID:0061400
Synonyms: COXPD59
Parent terms: is a autosomal recessive disease; is a combined oxidative phosphorylation deficiency
Evidence codes: IAGP association of genotype and phenotype

Genes annotated directly (1):
- MRPL39 (mitochondrial ribosomal protein L39): IAGP from ClinVar; IAGP from OMIM; IAGP from ClinVar PMID:25741868
